Gene list: hydrogenosome
Species: Homo sapiens
Database: Harmonizome dataset COMPARTMENTS Text-mining Protein Localization Evidence Scores
Description: A spherical, membrane-bounded organelle found in some anaerobic protozoa, which participates in ATP and molecular hydrogen formation. (Gene Ontology, GO_0042566)
Set type: cellular component
Association: protein-cellular component associations from automated text-mining of biomedical literature
Measurement: association by text-mining

Genes (65):
MRO, HSPD1, AACS, PMPCB, FES, MDH1, MDH2, SDHAF3, FXN, ME1, ADI1, SUCLA2, ME2, SLIRP, HSPE1, KIFBP, NPL, FDPS, ME3, BLVRB, ARTN, FCF1, CAT, DECR1, HSPA4,
DNAJC19, ODC1, TOMM40, LDHAL6B, ISCU, FDX1, OPRK1, TIMM17A, CPN1, TFR2, TIMM22, UBR5, PAOX, HAT1, POLR2A, NDUFA1, LDHAL6A, SOD2, LDHC, TUBB, SHMT2, ACO2, NNT, TUBA1A, FDFT1,
MPV17, MAEA, ACP3, SLC5A5, DLD, LDHB, LAP3, AURKA, SHMT1, PPA1, FECH, TIMM23, LDHA, TXN, RPTOR
